# Mycoplasma pneumoniae pneumonia

Organism: Mus musculus
Source: Alliance of Genome Resources disease annotations
Evidence codes: IEA electronic annotation

A bacterial pneumonia that is caused by the bacterial species Mycoplasma pneumoniae. The symptoms include chest pain, chills, dry cough which is not bloody, excessive sweating, fever, headache and sore throat.

Associated genes (5):
- Ada (adenosine deaminase): marker via orthology, IEA based on ADA (Hsa)
- Crp (C-reactive protein, pentraxin-related): marker via orthology, IEA based on CRP (Hsa)
- Galc (galactosylceramidase): marker via orthology, IEA based on GALC (Hsa)
- Il13 (interleukin 13): marker via orthology, IEA based on IL13 (Hsa)
- Tnf (tumor necrosis factor): marker via orthology, IEA based on TNF (Hsa)

Identifier: DOID:13276
Synonyms: cold agglutinin positive pneumonia; mycoplasmal pneumonia; mycoplasma pneumonia; mycoplasma pneumonias; pneumonia due to Eaton's agent; pneumonia due to mycoplasma pneumoniae
Parent terms: is a bacterial pneumonia; is a Mycoplasma Infections
